MFE-296
Homo sapiens, Harmonizome dataset Sanger Dependency Map Cancer Cell Line Proteomics

cell line derived from Endometrial Carcinoma Tumour (Cell Model Passports, SIDM00334)

Link: https://cellmodelpassports.sanger.ac.uk/passports/SIDM00334
Set type: cell line
Association: gene-cell line associations by differential expression of genes across cell lines
Measurement: protein expression by mass spectrometry

Higher abundance (98):
AHSG ALDH18A1 ALMS1 ARID3B ASB7 ATAD3A ATP2B1 BCKDK BMS1 CCDC134 CEP295NL CHST14 CLPB CLPP DDX41 DDX52 DHX9 DIAPH3 EFTUD2 EHMT2 EIF4A3 ELAVL1 FAM162A FASTKD4 FKBP8
GCAT GGACT GPX7 GZMA HAX1 HS2ST1 ILF2 IMP3 IMP4 INTS9 KIF3A LMAN2L LOC105373349 LOC105374608 LOC105375028 MAN1A2 MCCC2 MED15 MEST METTL1 MINPP1 MON2 MTHFD2 NFU1 NOL6
NUDT19 NUP107 NUP133 NUP155 NUP188 NUP205 NUP35 NUP37 NUP54 NUP88 NUP93 NUP98 NXF1 P4HA1 PARD3B PCYOX1L PDCD11 PDK3 PLOD1 PMPCA PMPCB POLDIP2 POLR1A POLR2E PTGES2
PYCR2 RAB9A RAP2C RBM22 RRP9 SCUBE1 SF3B3 SLC25A10 SLC25A12 SMU1 STK26 SUGP2 TATDN1 TIMM17A TIMM44 TMLHE TOMM40 TOMM5 TRA2A UBTF UQCR10 WAPL WDR33

Lower abundance (99):
PPP1R21 ACOX3 EHBP1L1 ARHGEF34P SHOC2 CDC42EP4 TFAM DDAH1 SPDL1 HDIP1 CBR4 ACTR1B CDON SMARCE1 EPCAM BAG1 GDAP2 ERO1B CCDC91 SLC25A20 SPTBN2 IRF2BP2 ARRB1 SUGP1 PALS2
MGST1 IFT27 CTNNA2 EPPK1 TMED8 ARHGEF1 TRIM56 C11orf58 GMEB2 MORC2 HEXIM1 HPCAL1 USP47 CCDC22 TAX1BP3 EIF1AD PGS1 LINC01205 STK11IP CENPU MAP7 BCL7C PDRG1 DNLZ EPB41L2
PAH RBM27 HTT DCAF7 SDC4 EIF4E2 CCNB2 SEC23B PPIL4 CD46 COMMD8 ASCC1 STAM2 UIMC1 SPARC RPS6KA3 SNX18 TKFC DDX55 ACBD6 ISCU FBXO7 TSSC4 HDGF CDH26
KIAA1143 SETD1A BANF1 SAAL1 NAGK GSTZ1 LOC105376797 ISYNA1 CHTF8 HTATSF1 NSUN2 CXXC1 JUND MRFAP1 DUS3L RAD50 TJP2 DSN1 COG6 MTMR14 SMYD3 IFT88 LRSAM1 CHD8
